Synostotic Posterior Plagiocephaly
Homo sapiens, Enrichr library DisGeNET

Set type: genes associated with a disease
Resource: https://www.disgenet.org

Genes (23):
ALX4, BBS9, BMP2, EFNB1, ERF, EZH2, FGF2, FGFR1, FGFR2, FREM1, GLI3, IFT122, MASP1, NELL1, POR, RAB23, RECQL4, SEC24D, SMAD6, TCF12, TWIST1, WDR35, ZIC1
